# P-type calcium transporter activity

Organism: Nakaseomyces glabratus CBS 138
Source: Gene Ontology annotations
Aspect: molecular function
Evidence codes: IEA electronic annotation

Enables the transfer of a solute or solutes from one side of a membrane to the other according to the reaction: ATP + H2O + Ca2+(in) = ADP + phosphate + Ca2+(out).

Genes annotated directly (1):
- CAGL0J01870g: enables, IEA

Identifier: GO:0005388
Synonyms: ATP-dependent calcium transmembrane transporter activity; calcium transmembrane transporter activity, phosphorylative mechanism; calcium transporting ATPase activity; calcium-transporting ATPase activity
Parent terms: is a calcium ion transmembrane transporter activity; is a P-type ion transporter activity; is a ATPase-coupled monoatomic cation transmembrane transporter activity
